Organism: Homo sapiens
Source: Harmonizome dataset DisGeNET Gene-Disease Associations
Set type: disease
Association: gene-disease associations curated from genetic association studies
Measurement: genetic association by data aggregation from genome-wide association and other genetic association studies

Genes (13):
BDNF, CCL11, CYP1A1, EPO, ESR1, HMOX1, IL6, MEFV, MIF, NGF, OPRM1, TNF, ZMIZ1

Set: Primary Dysmenorrhea
Link: https://www.disgenet.org/browser/0/1/0/C0149875
